# SOX11 (SRY-box transcription factor 11)

Organism: Homo sapiens
Source: ChEA3, ReMap ChIP-seq library
Content: genes near the strongest ChIP-seq peaks of the factor, merged over experiments

Putative targets (1452):
MT-TG, MT-ND3, MT-CO3, MT-TR, MT-ND4L, MT-ATP6, MT-ATP8, MT-TK, MT-ND4, MT-CO2, MT-TD, MT-TS1, MT-CO1, MT-TY, MT-TC, MT-TN, MT-TA, MT-TW, MT-ND2, MT-TM, MT-TQ, MT-TI, MT-TH, MT-TS2, MT-TL2,
MT-ND5, MT-ND1, MT-TL1, MT-RNR2, MT-ND6, MT-TV, MT-TE, MT-CYB, MT-RNR1, MT-TF, MT-TT, MT-TP, AIFM3, ADAMTS15, RBM47, SLC35E4, GHDC, ASF1B, PRAM1, STK39, SNAPIN, EFCAB10, LINC01637, LINC01816, CCND3,
TAF8, ZSCAN16, DNPH1, CDC20, SPX, FBLN7, AOPEP, LZTR1, ILF2, RNU4-5P, MIR6734, ZNF414, HCRT, MLEC, ERAL1, ELOVL1, AOX1, FAM222B, PLS1-AS1, TKTL2, CSTF3, MIR548AD, CSTF3-DT, RNU6-1117P, ADAM10,
RN7SKP25, MS4A3, FAM78A, SF3B1, LINC01487, PLCB4, CLDN1, PHF2, CLDN16, HS1BP3-IT1, DPY19L3, POU6F1, NEUROD2, FKBP11, SEMA6C, CCDC8, CHST11, MARVELD3, IL21-AS1, RN7SL363P, KCNH4, MIR3622B, GRAMD1C, ATR, GPR161,
MED19, TNFSF9, MIR451A, RNY1P7, IL21, MIR144, LINC02033, RN7SKP101, MIR4732, TMX2, TMX2-CTNND1, DDX23, ERLIN1, CCDC39-AS1, TUBA1A, THAP12, GVQW3, PLS1, MIR422A, SNAP47-AS1, RN7SL326P, ZNF597, NAA60, RTF2, TUBA1C,
RNA5SP143, SYNCRIP, ST6GALNAC6, GMFB, RNU6-44P, RND1, TMA16, RNU6-343P, MPL, RNA5SP94, NPR1, SLC35F1, HSPA4, LINC01508, MARS2, COQ6, DIMT1, UST, IPO11, PATL1, RNU6-105P, OR1K1, MYF5, GPC6, SLC25A22,
CEND1, PANO1, AK1, OR5C1, ARF3, APOF, SDE2, FAM161B, COL4A2, XIST, LINC02421, GOLT1B, FAM107B, GMPPA, RECQL, GLIPR2, ANKRD60, COL4A1, DACT3-AS1, LINC02439, DYTN, PIM1, DACT3, SNORA71E, SNORA60,
CASZ1, IL13RA1, RNU6-1029P, PDIA5, LINC00474, MIR4462, SNHG11, KLHL38, TCOF1, TFAM, KCNQ4, AGBL5-AS1, RN7SKP196, RNA5SP374, C16orf95, TIPE2, INSM2, SCNM1, RDH14, ZNF610, TMPRSS11F, MIR6503, USP29, GNB1, H1-7,
PES1, ZNF7, STC2, LINC01798, U2AF2, SPATS2, TPH2, SLC35E1, MTIF2, RN7SKP3, MIR6825, TUBB4A, TCN2, RNA5SP200, RN7SL752P, RNY3P2, ENOPH1, TTBK1, JMJD4, COL5A3, ZNF316, HNRNPDL, LCLAT1, RB1, RB1-DT,
GPRC5D, MIR106B, MIR93, MIR25, ZNF3, COPS6, COA7, TMCO2, KIAA0408, RNA5SP497, MIR5588, RDH8, SRI, ADAMTS8, GNG8, RNU6-82P, STAT2, ZNF146, ADAMTS18, CES3, LINC01987, MIR611, AP4M1, FEN1, TMEM258,
RNU6-461P, FADS2, ZNF880, GLE1, LINC01423, ZMPSTE24, PLXDC1, RIC1, ABHD17C, RNU6-47P, RHOF, FDX1, AGBL5, NSMCE2, MCM7, DLK2, WASHC5, TRAM1, LINC01089, NME1-NME2, ARMC3, CEP41, PLXND1, LACTB2-AS1, NME1,
SETD1B, CXCL3, OSGIN2, HHEX, OVOL1-AS1, OVOL1, LATS2-AS1, ZNF773, ZG16, HAPLN1, DNAJC22, LINC00111, B3GLCT, RADX, FNDC3B, YPEL2, ATL2, RNU6-925P, MIR641, COX5A, CCDC34, AKT2, MSR1, RN7SKP184, SNHG17,
PAFAH1B3, EIF2B2, RPLP2, GPR87, PRKACA, AP5B1, PRR19, ATP2C2, PIDD1, MYF6, CPNE8, SNORA71D, MIR4450, TEAD1, VSX2, LINC01500, KIF18B, RNU6-945P, RNU6-500P, LRP12, C1QL4, KRT79, HMGB1, USPL1, RNA5SP68,
GHRL, TAF1D, IDO2, SLC32A1, COQ10B, MARCHF4, NUDCD2, CCNG1, HMMR, COMMD5, RNU6-761P, CDC23, MED17, ETV4, ASPN, OOSP2, LINC02379, RN7SL519P, CCDC110, TMEM132C, LIME1, SLC2A4RG, GTF3C2, STX5, MIR17HG,
GHRLOS, MIR3182, LINC02544, MTTP, LINC01822, DYRK3, ARL5C, ZNF419, DUSP29, FURIN, SAMD9, SNHG1, SNORD25, SNORD26, SNORD27, SNORD28, SNORD30, SNORD22, WDR74, RNU2-2, BTC, SLC3A2, SNORA71C, TRMT10A, CITED4,
PTPN5, LINC00486, ADAMTSL3, TMEM214, TRAPPC2, OFD1, ZFPM2, TMEM33, FAM222A-AS1, POLR1A, PTCD3, KIF22, CCDC106, NTN3, RNU6-987P, ATP1A3, UBQLNL, RNA5SP181, ASIC4, STARD7-AS1, FRMPD1, SNORD94, KLHL32, SNORA52, ST6GALNAC4,
RNU6-689P, RNU6-272P, GTF3C2-AS1, SASH3, RIMKLA, PTGIR, LINC00852, RNU7-79P, RNU4-68P, RND2, SBSPON, VAT1, OR10Q1, NFKBIA, STARD7, SUPV3L1, LINC01920, MIR6768, CSNK1A1, MIR548AN, LINC01053, LINC02181, SYAP1, ARSI, RNU6-794P,
TMPRSS12, SEPTIN7, AMBN, LINC00506, CIB4, LINC01539, RNA5SP234, KAT5, MIR17, ECHDC3, RNU4ATAC14P, MIR18A, LINC00578, RNA5SP363, GPRIN3, MIR19A, ARHGEF37, AGBL5-IT1, SEPTIN7-DT, MIR6073, AMZ1, MIR20A, RNU6-1247P, SEPTIN11, MFN1,
MIR19B1, RPL37A, GABRG3, ARID3B, MIR92A1, RALGAPB, PEX11B, ITGA10, STARD4-AS1, PTPN7, POU3F4, SLC16A8, NFKBIZ, MSL1, RNU7-138P, ZNF140, LINC02310, LINC01848, MATN2, STARD4, RNY4P20, ZNF768, CGRRF1, HSD3B7, SNORA71A,
RNU6-462P, TCF7L1, RNU6-390P, UNC119B, LINC01076, PWAR6, RNU1-44P, RICTOR, LINC02061, ZNF830, LIG3, GLTP, MREG, GSE1, GATD1, KIF13B, ZNF581, HMGB2, CCT6B, OR6J1, LINC02254, SCD5, SLC7A14, SLC29A1, RRP9,
ZNF580, MRPL39, MFSD12, HMG20B, CCDC102A, CACNG8, PARP3, DNAJB1, MIR8056, RPS4X, SLC9A3-AS1, ZSCAN16-AS1, RN7SKP249, BCO1, MIR1908, MIR639, LINC01615, MIR3148, C19orf81, GPRC5D-AS1, MIR30D, LINC00463, TBC1D24, RN7SKP94, RNA5SP113,
SPAG16, RN7SL795P, RUSC1-AS1, H1-3, H4C6, KAAG1, CDH19, RGS18, CTPS2, COXFA4, CEACAM6, SATL1, RN7SL825P, ANP32D, SNORD11, PLEKHA2, IREB2, PNMA8C, BAG5, RNU7-160P, KLC1, COA8, FXYD4, MBD3, KLF11,
GPAT3, MORC4, FAM193B, DCDC2, FAM219B, MIR6738, KRR1, RN7SL62P, CHTOP, NDFIP1, TGM2, KY, INTS4, RNF113B, FRY, BHLHE23, BRSK2, RNU6-611P, KAT2B, TEDC2, LDHB, RN7SKP15, SNORD11B, LIX1L-AS1, ATIC,
CCDC179, ARL6, SPAG4, L3HYPDH, JKAMP, FAM13C, DDX31, LRMDA, UBA3, RN7SL441P, SEPTIN2, PPP1R26-AS1, RCOR3, ASAH1, COL6A6, OR2AP1, PSMC2, PRRC2B, GORASP2, RUSC1, CMTM2, GLIPR1L1, RNU6-63P, CD200R1L, PGRMC1,
CKB, RN7SL509P, MIR4286, PLXNA1, MUC16, SNORA71B, GPR119, MAPK8, CCNY, RNF103, PPP1R1B, RABAC1, DNAJC2, LINC01951, LINC02067, MIR5011, GTF3C4, RN7SKP171, NCAPG2, PPP6R1, ANKFN1, ZNF747, ZSCAN22, PLPP7, MIR1301,
SMC1B, RIBC2, MIR155, PPP4R3B, TAC3, ZBTB7C-AS2, ATP12A, ST14, TMF1, RBM8A, TENT2, FAM135A, TMEM170B, SMARCA2, ZNF775, PTPRD-AS1, LIMD1-AS1, SACM1L, H4C7, PPP1R26, MIR6806, RNU6-492P, RN7SL376P, LINC02338, CLEC12A-AS1,
CLEC12A, ARL8A, MIR4672, C1QL1, UBQLN3, DUSP18, UGT3A2, KYAT1, LINC02236, SLC22A23, NRG1-IT3, RN7SKP152, LINC01148, LINC01982, HDLBP, RNU4-51P, FGFBP2, OTX1, GPR18, MMAB, RNU4-32P, MVK, NRG4, TMEM266, RNY1P8,
CFAP119, TMEM265, PHKG2, RNF40, U2AF1L4, LRRC8A, SNAP47, MYMX, LINC01165, INPP5A, RNU6-1113P, TMEM151A, CDYL2, ANKRD55, PSENEN, TMEM31, ERICH2, HBEGF, SAP30, KBTBD7, PYDC1, COL12A1, RNU6-384P, LIN37, LINC00945,
ADGRG5, NAV1, GAPVD1, YIF1A, CXCR5, PRR7-AS1, KARS1, TERF2IP, LINC00895, TG, RNA5SP489, RNU6-735P, TPST1, LYSMD1, MAZ, PCGEM1, MPND, CPSF4, FAM174B, MANBAL, ADAM19, CDH4, SOX11, DCTN1, TRMT61A,
AQP8, LYLDT1, CNPPD1, RETREG2, CITED1, RNU7-74P, STAP2, LARP6, LRRC49, RN7SL477P, MS4A1, ZNF786, RNU6-150P, OR8D2, MRTFB, CABP1, LINC01625, TIMM17A, RNU4-44P, PIP, ZNF641, RNU6-391P, LINC01749, IGFLR1, ZNF92,
HOMER2, ZNF784, MIR1275, FAM53A, RAMAC, MIR30B, FKBP7, KIF21A, UBE2T, ID1, CENPA, SLC35F6, NDUFB5, MRPL47, GRIK1, C10orf90, HJURP, TMEM145, KRT78, RNU6-505P, REXO4, RN7SL309P, TFCP2, ADGRB1, ARHGEF18,
TRIM72, ASPM, LINC01509, WNT10B, MAP3K1, LMOD1, PLEKHA3, SCYL3, LINC00858, CALML6, PAPOLB, PARP15, AP3M1, ADK, LINC01248, RADIL, SNORD31B, ANP32E, TAL1, NCK2, PRR7, LINC02322, OLA1, LINC01031, CDK17,
PRORP, RNU6ATAC13P, GPAT4, RNA5SP460, TEX10, NLRC5, PACRG-AS3, MIR920, PKD1L2, LINC02137, OSBPL8, LINC00370, WNT3A, PBDC1, RNU6-600P, MIR8068, ZNF75D, GAPDH, HGF, SPMAP2, KCNJ4, LINC01748, RBMX2, C16orf82, RPL22L1,
KIF14, PISRT1, VOPP1, HLF, ZNF706, LINC02470, PPP2R3C, ARL6IP5, MAP1S, H3C7, PIK3CA, ZNF549, FLI1, S100A13, COL4A2-AS2, RNU2-17P, IGDCC4, DDX60, NALF1-IT1, TIE1, TMEM240, ABRAXAS1, EPN1, ANAPC15, MYO1A,
PRPF3, TAB3, PRSS22, SNORD70, LINC02577, KDM5A, CCDC77, LINC02483, TJAP1, PAX8-AS1, RNU6-395P, APBA2, ZNF853, PRRT2, EHD4-AS1, LINC01520, SUGP2, AKIRIN2, CLRN3, MIR155HG, MIR3193, MIR504, C1orf56, MMP13, PERM1,
GLS, VCPKMT, COX14, PNPLA2, ARMC6, ASCL4, BAZ1B, MPV17, SBNO1, MIR8072, RN7SL689P, ZNF449, C19orf12, RN7SL218P, GAN, LETMD1, DBN1, GPR62, MIR3921, GPR135, KNDC1, ZDHHC9, KCNIP4-IT1, MIR3937, RNU6-741P,
PNPT1, SLC23A3, ARHGEF1, H2BC9, CETP, DSN1, FIRRE, RNA5SP403, MEX3D, MIR4740, DRC2, ELF5, RN7SKP163, RNU6-56P, BRS3, MIR4645, FMO1, KMT5A, LMO3, MRPS33, POLR3G, FOLR3, UNC45A, RN7SL108P, MIR3129,
LYST, TULP4, MIR548AI, LINC00310, LINC00992, UBN2, GPR26, MIR4728, OR52H1, TUFM, MIR4721, SH2B1, RNU6-254P, LINC01849, CHRNA5, CES4A, KRTAP6-2, LOHAN2, C8orf74, ADRA2A, MANBA, RN7SL159P, MIS18A-AS1, A2ML1-AS1, TRUB1,
MAPK1, MIR8083, HTR2A-AS1, RNU6-1167P, RNU7-30P, C19orf84, GABRG2, MIR651, NME2, KRTAP6-3, BATF3, TFE3, FRY-AS1, UBQLN4, DDX41, LINC02420, BCAS4, PHYHD1, RNU6-380P, CYP46A1, SNORA11B, LAMTOR2, VSIR, CENPU, EDEM1,
MIR4700, DYRK1A, LINC01964, MIR4759, IL15, TRDN-AS1, MIS18A, CCSER1, FBXO48, APLF, MTCL3, MIR6803, RXFP2, METAP2, LINC02382, LINC01066, RN7SL66P, CHRNA1, CCDC200, RNU6-968P, LIN28B, CD79A, OAZ2, LINC01203, LINC00424,
RN7SL524P, SLK, LPL, BNIPL, TMEM106C, ADAMTS13, MIR935, KRTAP22-1, NEMP1, MRPS10, EPHA1, EPHA1-AS1, MIEN1, MIR124-2, ZBTB38, LIN52, NANOGP8, PAGR1, ABHD11, RN7SL265P, BICDL3P, RNU6-620P, FOXS1, TMEM53, ARMH1,
FGF14-AS1, LAMB1, AIF1L, MIR3136, PHC1, RNU6-940P, MBLAC2, LINC01963, NUDT22, FOXN4, ALDH6A1, C6orf58, OR14K1, MYL9, CEBPA-DT, KRTAP22-2, TMOD3, RN7SL150P, MIR7976, CABP5, QRSL1, MED13L, SNORA77, COL2A1, TRPT1,
MINDY2, RTN4IP1, H3C6, NAB2, RNU7-171P, CEBPA, PGM3, MIR5100, LINC02913, STX1A, LIM2, RNF4, CBR3, AEBP2, PBRM1, PTGES, MIR124-2HG, MS4A4E, RTL10, CUX1, LINC-ROR, GNB1L, DPF1, DPP4, CLMB,
RWDD2A, MIR1909, RNU6-477P, PRDM10, RN7SKP167, RN7SKP268, ARL14EPL, ZP2, PRDM10-DT, MYEF2, ILF3, PLAC1, CLASRP, NDUFA10, RNA5SP233, TSTD3P, IER5L, RNU5A-4P, RNU6-201P, RN7SKP291, SNORA3C, RNU7-141P, RN7SL65P, FAM20A, TRIM7,
SULT2B1, MIR30C2, RNF44, EBF1, SLC7A11, PDP1, CD70, LINC01490, FAM177A1, RAD23B, HDDC3, LINC00844, RNU7-40P, LMTK3, RNU6-597P, PRKCI, ABTB2, PRDM4, RN7SL448P, MORF4L2, LINC00987, ZNF772, RN7SKP55, OR1S1, SENCR,
GNL2, SLC4A9, LINC02202, PCF11, CNIH2, VCAN, USP45, FLVCR1-DT, SPATA45, FLVCR1, STK25, GRXCR2, BMS1, GLRA4, ILF3-DT, LIN28B-AS1, LCE1A, TROAP, VSIG2, NRGN, APOL3, RNA5SP87, RNU6-229P, PYCARD, LINC00559,
MIR4324, LINC01584, COL5A2, RN7SKP134, PTPRQ, RXFP4, TRPC1, TXLNB, BUB3, NR1D1, KNL1, HBE1, ENTPD1-AS1, HBG2, PCSK6, ZP3, TIAL1, CHERP, SCARNA10, DPPA3, TTPA, CLDN9, SLN, RNASEH2C, ZG16B,
MIR4679-2, UBAP1, RN7SKP192, CACNB4, SDHAF1, LRRC59, HEPACAM2, GRID2IP, RNF32-DT, RNF32, ZNF544, THAP7-AS1, RN7SKP133, CTXN2, FADD, FEZ1, LINC02404, SLC12A1, PLCXD3, RNU6-948P, PPIC, SLC27A1, MORF4L2-AS1, RNA5SP289, CASC23,
NKPD1, RNU6-430P, PLAC8L1, SAXO1, MRPS2, RRAGA, KLF4, RNA5SP193, NASP, CEMIP, PRMT2, RNU6-1241P, LAMTOR1, MIR7706, AKAP13, A1BG-AS1, CERS5, PYCARD-AS1, MVP, DNAJC4, CCT5, ATPSCKMT, RN7SL225P, PLCB1-IT1, CCER2,
DAZAP2, MIR623, GNL3, TRAV38-2DV8, TMEM161B-DT, HM13-AS1, IL12A, CCNT1, CDH10, ZNF354C, GPD1, ITIH2, WNT1, LINC00520, ZKSCAN8, NDFIP2, LINC00402, THAP7, NDFIP2-AS1, S100A1, CTBP2, CHUK, CHORDC1, MOXD1, IFI35,
TPD52L2, RNU6-226P, MRPS21, SPRY4-AS1, CARMIL2, LARP1, MIR224, XPA, MIR5697, SERPINE2, FAM114A1, MIR574, EFCAB6-AS1, LINC01883, ZBTB39, CMTM3, RNASET2, FRMPD2, RNU6-1000P, SANBR, MLLT11, ODF2-AS1, SPMIP11, LINC01962, PCBP1-AS1,
SSC4D, SCN1A, BMAL2-AS1, NEDD4, MLH3, DOK3, LINC01191, DLGAP4-AS1, GOLGB1, HTATSF1, BEND4, PFDN1, TGIF2, ERCC5, RN7SKP37, MIR4694, HMG20A, RNU6-857P, TMEM52, CDHR2, CAND1, ZXDC, RNU6ATAC33P, NFIA, NDRG4,
HMX2, PRSS33, CFAP96, ACADS, ARHGAP8, ETV2, ZNF565, ARSB, MIR6824, USP8, P2RY13, MIR452, SPRY4, TMEM161B, MRGPRX4, PDZD8, LINC01870, OLIG1, TMEM74, BNIP1, TMEM243, ANKRD35, THOC5, TUB, KIF26B-AS1,
CIMAP3, GRB7, RN7SL332P, ZWINT, ATP8B3, PAIP1, IGFBP4, ARSF, PEAK1, RGS21, ZRANB1, TECR, SMNDC1, ADAM7, GAB3, MIR4284, UFSP2, TMC3, WIPI2, SHPRH, EGOT, MYLK2, RNU6-396P, SLC26A6, MIR614,
LDB3, MIR7846, MAP7, TNFRSF1B, SNORA10B, MRPL14, HSH2D, NR1I2, RN7SL499P, JUP, HNRNPA0, SLC1A1, GAA, DBR1, PCA3, ARHGEF12, ZFAND2B, ADGRF4, CASP8, VSTM5, CPAMD8, MIR4306, RNU6-861P, RNU6-294P, BAHCC1,
RNU6-1016P, ZNF507, TMEM63B, MCUB, FGF12-AS2, LINC01234, MEA1, ASAP1, ANKRD11, JAK3, SPATA19, F13A1, CERS4, LARP4B, TGIF2-RAB5IF, TOMM6, EML1, KLHDC3, HGSNAT, ACYP1, ZNF134, RNA5SP236, ARL8B, PHF19, TXNIP,
CCDC120, GPC5-AS1, REPIN1, CEP85L, APBB1IP, MED8, RNU1-132P, MIR1302-8, TSPAN14, KCNK3, C1QTNF1-AS1, PAX2, ZC2HC1C, H1-6, VEGFB, SPG7, ASB5, MIR887, PPP3R1, SZT2, EVI2A, EXT1, HCFC1, HCFC1-AS1, TMEM187,
MIR3202-1, SHISA7, HSPB6, TMTC4, RNU6-915P, MIR3655, MTRNR2L11, RN7SL239P, PROSER3, TEKTIP1, NDUFA2, PLCXD2-AS1, BHMT, RN7SL757P, CA1, PIERCE1, MIR6802, VPS50, PPP6R2, IFIT3, KMT5B, DNAH3, IL1RAPL2, RN7SL475P, FCSK,
CHN1, MIR4458HG
